Organism: Homo sapiens
Source: Gene Ontology annotations
Aspect: molecular function
Evidence codes: IBA biological aspect of ancestor; IDA direct assay; IEA electronic annotation; IMP mutant phenotype; ISS sequence or structural similarity; NAS non-traceable author statement

Genes annotated directly (2):
- ADRB2 (adrenoceptor beta 2): enables, IDA PMID:15123695; IDA PMID:19710023; NAS (occurs in central nervous system) PMID:20395454; IMP (part of adenylate cyclase-activating adrenergic receptor signaling pathway; has input GNAS) PMID:2831218; 3 more
- GPR88: enables, IDA PMID:23936473

GO term: beta2-adrenergic receptor activity
Combining with epinephrine or norepinephrine to initiate a change in cell activity via activation of a G protein, with pharmacological characteristics of beta2-adrenergic receptors.
Identifier: GO:0004941
Synonyms: beta2 adrenoceptor
Parent terms: is a beta-adrenergic receptor activity
